Organism: Sus scrofa
Source: Gene Ontology annotations
Aspect: cellular component
Evidence codes: IBA biological aspect of ancestor; IEA electronic annotation

Genes annotated directly (4):
- LOC110259300: part of, IBA
- CCNE1: part of, IBA
- CCNE2: part of, IBA
- CDK2: part of, IEA

GO term: cyclin E1-CDK2 complex
A protein complex consisting of cyclin E1 and cyclin-dependent kinase 2 (CDK2). Cyclins are characterized by periodicity in protein abundance throughout the cell cycle. Cyclin-dependent kinases represent a family of serine/threonine protein kinases that become active upon binding to a cyclin regulatory partner.
Identifier: GO:0097134
Parent terms: is a cyclin-dependent protein kinase holoenzyme complex
